# astral microtubule organization

Organism: Dictyostelium discoideum
Source: Gene Ontology annotations
Aspect: biological process
Evidence codes: IBA biological aspect of ancestor; IMP mutant phenotype

A process that is carried out at the cellular level which results in the assembly, arrangement of constituent parts, or disassembly of astral microtubules, any of the spindle microtubules that radiate in all directions from the spindle poles.

Genes annotated directly (2):
- tacc1 (transforming acidic coiled-coil-containing protein): acts upstream of or within, IMP PMID:20658257 | involved in, IBA
- DDB_G0278809 (centrosomal protein 148 kDa): involved in, IMP (part of mitotic interphase) PMID:22223109

Identifier: GO:0030953
Synonyms: astral microtubule organisation
Parent terms: is a spindle organization; is a cytoplasmic microtubule organization
